ACTH-independent macronodular adrenal hyperplasia 1
Xenopus laevis, Alliance of Genome Resources disease annotations

An ACTH-independent macronodular adrenal hyperplasia that has material basis in somatic mutation in the GNAS gene on chromosome 20q13.32.

Identifier: DOID:0111623
Synonyms: ACTH-independent adrenal Cushing syndrome, somatic; ACTH-independent Cushing syndrome; ACTH-independent macronodular adrenocortical hyperplasia; adrenal Cushing syndrome, due to AIMAH; adrenocorticotropic hormone-independent macronodular adrenal hyperplasia; AIMAH
Parent terms: is a ACTH-independent macronodular adrenal hyperplasia; is a Cushing Syndrome
Evidence codes: IEA electronic annotation

Associated genes (2):
- gnas.L (GNAS complex locus L homeolog): implicated via orthology, IEA based on GNAS (Hsa)
- gnas.S (GNAS complex locus S homeolog): implicated via orthology, IEA based on GNAS (Hsa)
